Anxiety
Homo sapiens, Harmonizome dataset DisGeNET Gene-Phenotype Associations

Apprehension of danger and dread accompanied by restlessness, tension, tachycardia, and dyspnea unattached to a clearly identifiable stimulus. (Experimental Factor Ontology, EFO_0005230)

Link: https://www.disgenet.org/browser/0/1/0/C0700613
Set type: phenotype
Association: gene-phenotype associations curated from genetic association studies
Measurement: genetic association by data aggregation from genome-wide association and other genetic association studies

Genes (103):
- SERPINE1 (serpin family E member 1)
- HTR1A (5-hydroxytryptamine receptor 1A)
- IL10 (interleukin 10)
- GPR42 (G protein-coupled receptor 42)
- TIA1 (TIA1 cytotoxic granule associated RNA binding protein)
- KRT7 (keratin 7)
- CFP (complement factor properdin)
- CNR1 (cannabinoid receptor 1)
- AMY1B (amylase alpha 1B)
- TPH2 (tryptophan hydroxylase 2)
- ARSA (arylsulfatase A)
- SMC2 (structural maintenance of chromosomes 2)
- CREB3L1 (cAMP responsive element binding protein 3 like 1)
- COMT (catechol-O-methyltransferase)
- GAD2 (glutamate decarboxylase 2)
- GCH1 (GTP cyclohydrolase 1)
- SIAE (sialic acid acetylesterase)
- GLI2 (GLI family zinc finger 2)
- ARSI (arylsulfatase family member I)
- IL6 (interleukin 6)
- FKBP5 (FKBP prolyl isomerase 5)
- SERPINB2 (serpin family B member 2)
- SGCE (sarcoglycan epsilon)
- CORIN (corin, serine peptidase)
- FGF9 (fibroblast growth factor 9)
- BRS3 (bombesin receptor subtype 3)
- IL13 (interleukin 13)
- APPL2 (adaptor protein, phosphotyrosine interacting with PH domain and leucine zipper 2)
- CRHR1 (corticotropin releasing hormone receptor 1)
- TBCA (tubulin folding cofactor A)
- FGD1 (FYVE, RhoGEF and PH domain containing 1)
- AMY1A (amylase alpha 1A)
- AMY1C (amylase alpha 1C)
- APOE (apolipoprotein E)
- SDHD (succinate dehydrogenase complex subunit D)
- LRRK2 (leucine rich repeat kinase 2)
- PPARA (peroxisome proliferator activated receptor alpha)
- TBX4 (T-box transcription factor 4)
- SLC6A4 (solute carrier family 6 member 4)
- LEP (leptin)
- CBR1 (carbonyl reductase 1)
- TAL1 (TAL bHLH transcription factor 1, erythroid differentiation factor)
- CAT (catalase)
- MEA1 (male-enhanced antigen 1)
- SSTR4 (somatostatin receptor 4)
- ADRB2 (adrenoceptor beta 2)
- LPAR2 (lysophosphatidic acid receptor 2)
- HP (haptoglobin)
- NPSR1 (neuropeptide S receptor 1)
- ATF7IP (activating transcription factor 7 interacting protein)
- BCHE (butyrylcholinesterase)
- SNCA (synuclein alpha)
- ACKR3 (atypical chemokine receptor 3)
- MIF (macrophage migration inhibitory factor)
- PER1 (period circadian regulator 1)
- ADM (adrenomedullin)
- SULT1A1 (sulfotransferase family 1A member 1)
- CRYGD (crystallin gamma D)
- SEPHS1 (selenophosphate synthetase 1)
- LTA (lymphotoxin alpha)
- GAD1 (glutamate decarboxylase 1)
- PRL (prolactin)
- APP (amyloid beta precursor protein)
- LTBP3 (latent transforming growth factor beta binding protein 3)
- SCLY (selenocysteine lyase)
- PNOC (prepronociceptin)
- PDSS1 (decaprenyl diphosphate synthase subunit 1)
- ADRA1A (adrenoceptor alpha 1A)
- CRP (C-reactive protein)
- EDNRA (endothelin receptor type A)
- CYP2E1 (cytochrome P450 family 2 subfamily E member 1)
- TACR1 (tachykinin receptor 1)
- ST8SIA4 (ST8 alpha-N-acetyl-neuraminide alpha-2,8-sialyltransferase 4)
- CRNKL1 (crooked neck pre-mRNA splicing factor 1)
- IL18 (interleukin 18)
- MPI (mannose phosphate isomerase)
- IL1B (interleukin 1 beta)
- NPY (neuropeptide Y)
- CRH (corticotropin releasing hormone)
- MMP2 (matrix metallopeptidase 2)
- SMS (spermine synthase)
- DPP4 (dipeptidyl peptidase 4)
- SLC1A1 (solute carrier family 1 member 1)
- BID (BH3 interacting domain death agonist)
- TSPO (translocator protein)
- ACHE (acetylcholinesterase (Yt blood group))
- BDNF (brain derived neurotrophic factor)
- PSEN1 (presenilin 1)
- SULT4A1 (sulfotransferase family 4A member 1)
- CXCL8 (C-X-C motif chemokine ligand 8)
- OPN1SW (opsin 1, short wave sensitive)
- CCL2 (C-C motif chemokine ligand 2)
- MAOA (monoamine oxidase A)
- DRD4 (dopamine receptor D4)
- GSK3B (glycogen synthase kinase 3 beta)
- FMR1 (fragile X messenger ribonucleoprotein 1)
- CFI (complement factor I)
- CXCR6 (C-X-C motif chemokine receptor 6)
- CIT (citron rho-interacting serine/threonine kinase)
- ADRA2B (adrenoceptor alpha 2B)
- FAAH (fatty acid amide hydrolase)
- PPM1F (protein phosphatase, Mg2+/Mn2+ dependent 1F)
- GAS1 (growth arrest specific 1)
